Organism: Homo sapiens
Source: Harmonizome dataset Reactome Pathways 2024
Set type: pathway
Association: protein-pathway associations from curated pathways
Measurement: association by literature curation

Genes (107):
- ADAM10 (ADAM metallopeptidase domain 10)
- AFP (alpha fetoprotein)
- AHSG (alpha 2-HS glycoprotein)
- ALB (albumin)
- AMBN (ameloblastin)
- AMELX (amelogenin X-linked)
- AMTN (amelotin)
- ANO8 (anoctamin 8)
- APLP2 (amyloid beta precursor like protein 2)
- APOA1 (apolipoprotein A1)
- APOA2 (apolipoprotein A2)
- APOA5 (apolipoprotein A5)
- APOB (apolipoprotein B)
- APOE (apolipoprotein E)
- APOL1 (apolipoprotein L1)
- APP (amyloid beta precursor protein)
- BMP15 (bone morphogenetic protein 15)
- BMP4 (bone morphogenetic protein 4)
- BPIFB2 (BPI fold containing family B member 2)
- C3 (complement C3)
- C4A (complement C4A (Chido/Rodgers blood group))
- CALU (calumenin)
- CCN1 (cellular communication network factor 1)
- CDH2 (cadherin 2)
- CHGB (chromogranin B)
- CHRDL1 (chordin like 1)
- CKAP4 (cytoskeleton associated protein 4)
- CP (ceruloplasmin)
- CSF1 (colony stimulating factor 1)
- CST3 (cystatin C)
- DMP1 (dentin matrix acidic phosphoprotein 1)
- DNAJC3 (DnaJ heat shock protein family (Hsp40) member C3)
- ENAM (enamelin)
- EVA1A (eva-1 homolog A, regulator of programmed cell death)
- F5 (coagulation factor V)
- FAM20A (FAM20A golgi associated secretory pathway pseudokinase)
- FAM20C (FAM20C golgi associated secretory pathway kinase)
- FBN1 (fibrillin 1)
- FGA (fibrinogen alpha chain)
- FGF23 (fibroblast growth factor 23)
- FGG (fibrinogen gamma chain)
- FN1 (fibronectin 1)
- FSTL1 (follistatin like 1)
- FSTL3 (follistatin like 3)
- FUCA2 (alpha-L-fucosidase 2)
- GAS6 (growth arrest specific 6)
- GOLM1 (golgi membrane protein 1)
- GPC3 (glypican 3)
- HRC (histidine rich calcium binding protein)
- HSP90B1 (heat shock protein 90 beta family member 1)
- IGFBP1 (insulin like growth factor binding protein 1)
- IGFBP3 (insulin like growth factor binding protein 3)
- IGFBP4 (insulin like growth factor binding protein 4)
- IGFBP5 (insulin like growth factor binding protein 5)
- IGFBP7 (insulin like growth factor binding protein 7)
- IL6 (interleukin 6)
- ITIH2 (inter-alpha-trypsin inhibitor heavy chain 2)
- KNG1 (kininogen 1)
- KTN1 (kinectin 1)
- LAMB1 (laminin subunit beta 1)
- LAMB2 (laminin subunit beta 2)
- LAMC1 (laminin subunit gamma 1)
- LGALS1 (galectin 1)
- LTBP1 (latent transforming growth factor beta binding protein 1)
- MATN3 (matrilin 3)
- MBTPS1 (membrane bound transcription factor peptidase, site 1)
- MELTF (melanotransferrin)
- MEN1 (menin 1)
- MEPE (matrix extracellular phosphoglycoprotein)
- MFGE8 (milk fat globule EGF and factor V/VIII domain containing)
- MGAT4A (alpha-1,3-mannosyl-glycoprotein 4-beta-N-acetylglucosaminyltransferase A)
- MIA3 (MIA SH3 domain ER export factor 3)
- MSLN (mesothelin)
- MXRA8 (matrix remodeling associated 8)
- NOTUM (notum, palmitoleoyl-protein carboxylesterase)
- NUCB1 (nucleobindin 1)
- P4HB (prolyl 4-hydroxylase subunit beta)
- PCSK9 (proprotein convertase subtilisin/kexin type 9)
- PDIA6 (protein disulfide isomerase family A member 6)
- PENK (proenkephalin)
- PNPLA2 (patatin like domain 2, triacylglycerol lipase)
- PRKCSH (PRKCSH beta subunit of glucosidase II)
- PROC (protein C, inactivator of coagulation factors Va and VIIIa)
- PRSS23 (serine protease 23)
- QSOX1 (quiescin sulfhydryl oxidase 1)
- RCN1 (reticulocalbin 1)
- SCG2 (secretogranin II)
- SCG3 (secretogranin III)
- SDC2 (syndecan 2)
- SERPINA1 (serpin family A member 1)
- SERPINA10 (serpin family A member 10)
- SERPINC1 (serpin family C member 1)
- SERPIND1 (serpin family D member 1)
- SHISA5 (shisa family member 5)
- SPARCL1 (SPARC like 1)
- SPP1 (secreted phosphoprotein 1)
- SPP2 (secreted phosphoprotein 2)
- STC2 (stanniocalcin 2)
- TF (transferrin)
- TGOLN2 (trans-golgi network protein 2)
- TIMP1 (TIMP metallopeptidase inhibitor 1)
- TMEM132A (transmembrane protein 132A)
- TNC (tenascin C)
- VCAN (versican)
- VGF (VGF nerve growth factor inducible)
- VWA1 (von Willebrand factor A domain containing 1)
- WFS1 (wolframin ER transmembrane glycoprotein)

Gene set: Post-translational protein phosphorylation
Link: https://reactome.org/PathwayBrowser/#/R-HSA-8957275
